nascent polypeptide-associated complex
Schizosaccharomyces pombe, Gene Ontology annotations

A heterodimeric protein complex that can reversibly bind to ribosomes, and is located in direct proximity to newly synthesized polypeptide chains as they emerge from the ribosome.

Identifier: GO:0005854
Synonyms: NAC; NACA
Parent terms: is a protein-containing complex; part of cytoplasm
Aspect: cellular component
Evidence codes: IBA biological aspect of ancestor; IEA electronic annotation; IPI physical interaction

Genes annotated directly (2):
- btf3 (nascent polypeptide-associated complex beta subunit): part of, IPI with egd2 PMID:17211518; IBA; IEA
- egd2 (nascent polypeptide-associated complex alpha subunit Egd2): part of, IPI with btf3 PMID:17211518; IEA
